GO0045666 positive regulation of neuron differentiation
Mus musculus, miEAA, miRWalk GO mature

microRNAs (49):
- mmu-miR-19b-3p
- mmu-miR-140-5p
- mmu-miR-7b-5p
- mmu-miR-30a-5p
- mmu-miR-200a-3p
- mmu-miR-24-3p
- mmu-miR-381-3p
- mmu-miR-17-5p
- mmu-miR-425-5p
- mmu-miR-106b-5p
- mmu-miR-9-5p
- mmu-miR-133a-5p
- mmu-miR-125b-5p
- mmu-miR-134-5p
- mmu-miR-29a-3p
- mmu-miR-324-3p
- mmu-miR-541-5p
- mmu-miR-495-3p
- mmu-miR-429-3p
- mmu-miR-297a-5p
- mmu-miR-142a-3p
- mmu-miR-15a-5p
- mmu-miR-124-3p
- mmu-miR-155-5p
- mmu-let-7a-5p
- mmu-miR-362-5p
- mmu-miR-29b-3p
- mmu-miR-181a-5p
- mmu-miR-340-5p
- mmu-miR-149-5p
- mmu-miR-200c-3p
- mmu-miR-122-5p
- mmu-miR-34b-5p
- mmu-miR-223-3p
- mmu-miR-141-3p
- mmu-let-7c-5p
- mmu-miR-133a-3p
- mmu-miR-30d-5p
- mmu-miR-146a-5p
- mmu-miR-206-3p
- mmu-miR-758-3p
- mmu-miR-30e-5p
- mmu-miR-27b-3p
- mmu-let-7d-5p
- mmu-miR-26a-5p
- mmu-miR-301b-3p
- mmu-miR-200b-3p
- mmu-miR-20a-5p
- mmu-miR-190a-5p
